microRNA set: geranylgeranyl reductase activity (GO:0045550)
Species: Homo sapiens
Database: miEAA, GO Annotations indirect mature

microRNAs (35):
- hsa-miR-1244
- hsa-miR-142-3p
- hsa-miR-145-5p
- hsa-miR-155-5p
- hsa-miR-15a-5p
- hsa-miR-15b-5p
- hsa-miR-16-5p
- hsa-miR-195-5p
- hsa-miR-3123
- hsa-miR-3136-5p
- hsa-miR-3179
- hsa-miR-325
- hsa-miR-3611
- hsa-miR-3919
- hsa-miR-3940-3p
- hsa-miR-424-5p
- hsa-miR-4439
- hsa-miR-452-5p
- hsa-miR-4676-3p
- hsa-miR-497-5p
- hsa-miR-548ao-5p
- hsa-miR-548ax
- hsa-miR-5585-5p
- hsa-miR-628-3p
- hsa-miR-648
- hsa-miR-6760-5p
- hsa-miR-6838-5p
- hsa-miR-6864-5p
- hsa-miR-6878-5p
- hsa-miR-7515
- hsa-miR-892c-3p
- hsa-miR-9-5p
- hsa-miR-922
- hsa-miR-943
- hsa-miR-98-5p
